# RECURRENT MDD

Organism: Homo sapiens
Source: Enrichr library GWAS Catalog 2025
Set type: genes mapped to variants associated with a trait
Resource: https://www.ebi.ac.uk/gwas

Genes (15):
- NRXN1 (neurexin 1)
- SPAG17 (sperm associated antigen 17)
- CERS6 (ceramide synthase 6)
- RASGEF1A (RasGEF domain family member 1A)
- TBX15 (T-box transcription factor 15)
- FSHR (follicle stimulating hormone receptor)
- CLCC1 (chloride channel CLIC like 1)
- MAK (male germ cell associated kinase)
- ENPP6 (ectonucleotide pyrophosphatase/phosphodiesterase 6)
- MS4A1 (membrane spanning 4-domains A1)
- RNF19A (ring finger protein 19A, RBR E3 ubiquitin protein ligase)
- WARS2 (tryptophanyl tRNA synthetase 2, mitochondrial)
- NALCN (sodium leak channel, non-selective)
- GRM7 (glutamate metabotropic receptor 7)
- TRIM55 (tripartite motif containing 55)
